medulla layer M1
Drosophila melanogaster, FlyBase phenotype annotations (phenotypic class, or the anatomical structure affected)

Distal-most layer of the medulla. It is defined by the distal extent of the distal lamina monopolar neuron L1 arborization (Fischbach and Dittrich, 1989).

Identifier: FBbt:00003750
Synonyms: stratum M1
Parent terms: is a medulla layer; part of outer medulla

Genes whose perturbation gives this phenotype (1):
- seq (sequoia): seq<SH1898> (adult stage, somatic clone) PMID:18978776; seq<6> (adult stage, somatic clone) PMID:18978776; seq<22> (adult stage, somatic clone) PMID:18978776; 1 more
